Organism: Candida parapsilosis CDC317
Source: Gene Ontology annotations
Aspect: biological process
Evidence codes: IEA electronic annotation

Genes annotated directly (2):
- CDC19 (pyruvate kinase): acts upstream of or within, IEA
- TPI1 (triose-phosphate isomerase): acts upstream of or within, IEA

GO term: canonical glycolysis
The glycolytic process that begins with the conversion of glucose to glucose-6-phosphate by glucokinase activity. Glycolytic processes are the chemical reactions and pathways resulting in the breakdown of a carbohydrate into pyruvate, with the concomitant production of a small amount of ATP.
Identifier: GO:0061621
Parent terms: is a glucose catabolic process; is a glycolytic process through glucose-6-phosphate
